Set: WM1799
Species: Homo sapiens
Database: Enrichr library DepMap WG CRISPR Screens Broad CellLines 2019
Set type: genes whose CRISPR knockout reduces the fitness of a cancer cell line
Resource: https://depmap.org/

Genes (406):
PGP, IMPDH1, PITRM1, FOLH1, UMPS, H2BC3, MAEA, SLC7A1, LIAS, MED27, C16orf86, PPME1, UBE2O, SPAG5, ARHGAP9, FAF1, CEBPB, SREBF1, PRAMEF5, BORCS8, ISCA1, MRPS28, PSAT1, SYVN1, CAMLG,
ZZZ3, CDK12, RAP2A, ZC3H7A, BCCIP, EIF4EBP1, PIAS1, FANCF, ETV5, TSC22D2, MPC1, ADCY3, OR9G1, MCRS1, HAPLN2, OGFOD1, QRICH1, NDUFV2, RBM4B, ZNF133, TRIM28, NDUFB3, TAF12, TDP2, NDUFB9,
BCKDHB, NAGLU, CWC25, COX11, TRIM49C, RBM15, CD248, ZNF469, PAGR1, AP1G2, COX19, PSMF1, PRRC2C, C6orf15, AMD1, BRMS1, OGA, RAC3, TYMS, ABT1, GPR137, RPL26L1, SCAF4, ACSL3, RMND5A,
CABP4, APOC1, LINC02875, PDS5A, CRIPT, H2AC14, NDUFC1, ELAVL1, CSNK2A1, CBLN1, SPHK2, TRIT1, SLC25A25, PSPC1, CDK4, RHOA, STRA13, LIPT1, VWA8, BATF2, CYB5R4, MAD2L1BP, CRAMP1, MAPRE1, DPY30,
BRD8, MRPL23, C11orf68, FASN, NDUFB7, TRNP1, PPP6R3, RPP25L, DFFB, DDX39B, PSG8, FEM1B, ATP6V0D1, SNX32, ATIC, KIF18B, NDUFS7, PEA15, EMSY, PITPNM1, ATG2A, TMCO6, CCS, ABCG1, CA5A,
NXT1, FBN3, NOA1, CEP85L, NDUFA10, GIGYF2, TRIM49B, PFDN4, PTDSS1, NDUFA5, TAF4, TUBD1, GTF2F1, SCAF1, TSSK6, FTMT, SLC39A10, DLD, NSFL1C, TTC14, HNRNPA2B1, NAA40, NDUFS1, FETUB, FIBP,
SMARCA5, SOX9, NCOA4, NSMCE4A, TMEM97, DOLPP1, ATMIN, YJEFN3, MIMS1, PABIR1, DNAJC13, SNRPA, MPC2, IRF5, ZNF3, IPPK, ZDHHC24, NDUFB2, B3GNT3, UBE2Z, CTDNEP1, GOT2, LTBP3, H2AC7, KRT31,
ACACA, GLI1, PDE12, NAA30, NMNAT1, XPR1, GRK2, SCAND1, GAL, BBS1, SLC25A1, MED25, SEPHS1, GLRX3, TYW1B, COX4I1, NDUFS3, REX1BD, LRFN4, COG6, MUS81, OR5A1, PYGM, SYNCRIP, RB1CC1,
ACOT12, TFAP2C, FSAF1, MAP3K11, CS, COX16, CST6, MRPL48, TMEM134, INTS12, COX10, RPUSD3, FAM219A, ASF1A, DARS2, ECT2L, SLBP, MRPS30, GGN, TIPRL, TLK2, PAX3, KCTD10, BPTF, CCP110,
RAD1, NDUFS8, TRIM9, MS4A6A, POLR1G, CSDE1, TTF1, NPIPB5, KRTAP21-1, TSC2, WDR48, EXOC2, BLTP2, CD2BP2, RPL13A, LTB4R2, ARID1A, ASF1B, CAPN1, RPUSD4, UBQLN1, ESRRA, STXBP1, DUSP10, RAB1B,
PCNX3, BOLA2, MRPL51, THUMPD1, MTCH2, ANKS6, AHCYL1, BORCS5, CBFB, NDUFAF7, PFKFB4, PGLS, GPR179, TRMT61B, NIPAL2, MEN1, KXD1, PAICS, INO80B, FBXW11, BRAF, NCOA3, VPS37C, BTF3, LYRM2,
MED16, VDAC1, PDCD6IP, CTU1, ZNF335, VPS16, COA3, NBPF15, PACS1, RPIA, KPNA6, XRCC1, ARHGAP11A, TRPC4AP, EGLN2, TADA1, CLK2, SAP130, PGM3, FPGS, MITF, GCSH, RBM5, SPRING1, NDUFC2,
SIVA1, RAPGEF2, ELOA, NPM3, SMG8, TXNDC17, CLCC1, MDM2, NPIPA5, RSAD1, ALX4, EXT2, BRD2, TM7SF2, UBE2C, SMARCA4, ELP4, MICOS13, CEP55, PPP2R2A, EXTL1, TBL1XR1, RPL35A, CARNS1, DPPA5,
KRTAP15-1, COA6, OR2A1, RFK, DAXX, MED24, PRR30, OVGP1, ARMC5, PPCDC, YPEL4, DPF2, SET, KEAP1, CAD, DHX29, YTHDF2, ARHGAP11B, CENPP, CSNK2A3, UXS1, TLCD1, ACD, RBM4, RNASEH2A,
TEAD3, PPM1G, MYCBP, MAP1LC3B, SLC3A2, ZNF511, YPEL3, TOP6BL, GPI, ILK, AGBL2, IRF4, PAXIP1, ANO1, LCMT1, ISYNA1, VCPIP1, CD82, COQ7, DNAJB6, DUSP4, KIF2C, NPIPB6, CCDC85B, TAF3,
EFEMP2, NISCH, PCDHA4, FDFT1, RNF25, FDX1, TFPT, WARS2, CHKA, ACLY, SOCS3, KRTAP4-7, GEMIN2, CYP4F11, EGLN1, H4C12, CASC3, IRF2BP2, TPM4, SOX10, BORCS7, TNS3, STN1, OR4D9, TRMT6,
YWHAZ, CCDC137, GFPT1, DDA1, LIMS1, MAPK1
